# ZNF26 (zinc finger protein 26)

Organism: Homo sapiens
Source: TFLink, small- and large-scale evidence

Targets (21):
- BBC3 (BCL2 binding component 3)
- CCL8 (C-C motif chemokine ligand 8)
- CLCN5 (Cl-/H+ antiporter 5)
- COX16 (cytochrome c oxidase assembly factor COX16)
- E2F2 (E2F transcription factor 2)
- ERICH1 (glutamate rich 1)
- GSTO1 (glutathione S-transferase omega 1)
- MPPE1 (metallophosphoesterase 1)
- OMG (oligodendrocyte myelin glycoprotein)
- OSBPL9 (oxysterol binding protein like 9)
- OSMR (oncostatin M receptor)
- OTOS (otospiralin)
- PFKM (phosphofructokinase, muscle)
- SNX16 (sorting nexin 16)
- SRGAP1 (SLIT-ROBO Rho GTPase activating protein 1)
- STAT6 (signal transducer and activator of transcription 6)
- UAP1 (UDP-N-acetylglucosamine pyrophosphorylase 1)
- UHRF1 (ubiquitin like with PHD and ring finger domains 1)
- WWP2 (WW domain containing E3 ubiquitin protein ligase 2)
- ZNF45 (zinc finger protein 45)
- ZNF567 (zinc finger protein 567)
